GO term: Golgi to plasma membrane transport
Species: Bos taurus
Database: Gene Ontology annotations
Description: The directed movement of substances from the Golgi to the plasma membrane in transport vesicles that move from the trans-Golgi network to the plasma membrane. Golgi to plasma membrane transport precedes exocytosis.
Identifier: GO:0006893
Synonyms: Golgi to plasma membrane vesicle-mediated transport
Parent terms: is a post-Golgi vesicle-mediated transport; is a vesicle-mediated transport to the plasma membrane
Child terms with annotated genes: Golgi to plasma membrane protein transport (21); trans-Golgi to periciliary membrane compartment transport (1)
Aspect: biological process
Evidence codes: IBA biological aspect of ancestor; IEA electronic annotation; ISS sequence or structural similarity

Genes annotated directly (8):
- ARL3 (ADP ribosylation factor like GTPase 3): involved in, ISS
- EXOC8 (exocyst complex component 8): involved in, IBA
- GGA1 (golgi associated, gamma adaptin ear containing, ARF binding protein 1): involved in, IBA; IEA
- GGA2 (golgi associated, gamma adaptin ear containing, ARF binding protein 2): involved in, IBA
- LLGL1 (LLGL scribble cell polarity complex component 1): involved in, IBA; ISS
- RABEP1 (rabaptin, RAB GTPase binding effector protein 1): involved in, IBA; IEA
- STXBP5L (syntaxin binding protein 5L): involved in, IBA
- TM9SF4 (transmembrane 9 superfamily member 4): acts upstream of or within positive effect, ISS | acts upstream of positive effect, ISS

Genes annotated directly: involved in, IEA (8):
CCDC93, SEC16A, EXOC6B, COMMD1, EXOC2, EXOC4, EXOC6, RAB13

Further genes annotated to more specific terms (20):
- AMN (amnion associated transmembrane protein)
- ANK3 (ankyrin 3)
- ARFRP1 (ADP ribosylation factor related protein 1)
- BLZF1 (basic leucine zipper nuclear factor 1)
- CEP19 (centrosomal protein 19)
- DYNLT1 (dynein light chain Tctex-type 1)
- GGA3 (golgi associated, gamma adaptin ear containing, ARF binding protein 3)
- GOLGA7 (golgin A7)
- GOLPH3L (golgi phosphoprotein 3 like)
- KRT18 (keratin 18)
- NSF (N-ethylmaleimide sensitive factor, vesicle fusing ATPase)
- PHAF1 (phagosome assembly factor 1)
- PREPL (prolyl endopeptidase like)
- RAB26 (RAB26, member RAS oncogene family)
- RAB31 (RAB31, member RAS oncogene family)
- RAB34 (RAB34, member RAS oncogene family)
- SPTBN1 (spectrin beta, non-erythrocytic 1)
- SYS1 (SYS1 golgi trafficking protein)
- VAMP5 (vesicle associated membrane protein 5)
- VAMP7 (vesicle associated membrane protein 7)
